GO term: axon guidance receptor activity
Species: Drosophila melanogaster
Database: Gene Ontology annotations
Description: Combining with an extracellular messenger and transmitting the signal from one side of the membrane to the other to results in a change in cellular activity involved in axon guidance.
Identifier: GO:0008046
Synonyms: receptor activity involved in axon guidance
Parent terms: is a transmembrane signaling receptor activity
Aspect: molecular function
Evidence codes: IBA biological aspect of ancestor; IEA electronic annotation; IMP mutant phenotype

Genes annotated directly (3):
- robo2 (roundabout 2): enables, IEA
- robo1 (roundabout 1): enables, IEA
- Dscam1 (Down syndrome cell adhesion molecule 1): enables, IMP PMID:15339666

Genes annotated directly: enables, IBA (5):
- wrapper (wrapper)
- CG7166 (uncharacterized protein)
- CG13506 (uncharacterized protein)
- CG34353 (uncharacterized protein)
- klg (klingon)
